GAMMA-LINOLENIC ACID
Homo sapiens, DGIdb

Targets (6):
- CASP6 (caspase 6): DTC
- KAT2A (lysine acetyltransferase 2A): DTC
- POLH (DNA polymerase eta): DTC
- POLI (DNA polymerase iota): DTC
- POLK (DNA polymerase kappa): DTC
- VDR (vitamin D receptor): DTC
